# 'de novo' pyrimidine nucleobase biosynthetic process

Organism: Macaca mulatta
Source: Gene Ontology annotations
Aspect: biological process
Evidence codes: IBA biological aspect of ancestor; IEA electronic annotation

The chemical reactions and pathways resulting in the formation of pyrimidine nucleobases, 1,3-diazine, organic nitrogenous bases, beginning with the synthesis of a pyrimidine ring from simpler precursors.

Genes annotated directly (2):
- CAD (carbamoyl-phosphate synthetase 2, aspartate transcarbamylase, and dihydroorotase): involved in, IBA; IEA
- DHODH (dihydroorotate dehydrogenase (quinone)): involved in, IEA; IBA

Genes annotated directly: involved in, IEA (7):
UMPS CPS1 MTOR TYMS SHMT1 CMPK1 HP

Identifier: GO:0006207
Synonyms: 'de novo' pyrimidine base anabolism; 'de novo' pyrimidine base biosynthesis; 'de novo' pyrimidine base biosynthetic process; 'de novo' pyrimidine base formation; 'de novo' pyrimidine base synthesis
Parent terms: is a pyrimidine nucleobase biosynthetic process
